# sarcoglycan complex (GO:0016012)

Organism: Mus musculus
Source: miEAA, GO Annotations indirect mature

microRNAs (3):
mmu-miR-1930-5p, mmu-miR-19b-3p, mmu-miR-301b-3p
